Organism: Homo sapiens
Source: miEAA, NPInter precursor

microRNAs (1):
hsa-mir-150

microRNA set: NONHSAG017899
